Organism: Rattus norvegicus
Source: Gene Ontology annotations
Aspect: biological process
Evidence codes: ISO sequence orthology

Genes annotated directly (3):
- Map2k1 (mitogen activated protein kinase kinase 1): acts upstream of or within, ISO
- Map2k2 (mitogen activated protein kinase kinase 2): acts upstream of or within, ISO
- Bmp4 (bone morphogenetic protein 4): acts upstream of or within, ISO

GO term: epithelial cell proliferation involved in lung morphogenesis
The multiplication or reproduction of epithelial cells, resulting in the expansion of a cell population that contributes to the shaping of the lung.
Identifier: GO:0060502
Parent terms: is a epithelial cell proliferation; part of lung morphogenesis; part of lung epithelium development
